osteomyelitis
Mus musculus, Mouse Genome Informatics, Mammalian Phenotype annotations of single-gene genotypes

bone inflammation

Identifier: MP:0005190
Parent terms: is a abnormal skeleton physiology; is a increased inflammatory response

Genes whose perturbation gives this phenotype (8):
- Ano5 (anoctamin 5): Ano5<em2Huyi>/Ano5<em2Huyi> PMID:34841576
- Cebpe (CCAAT/enhancer binding protein epsilon): Cebpe<tm1Kgx>/Cebpe<tm1Kgx> PMID:9371821
- Enpp1 (ectonucleotide pyrophosphatase/phosphodiesterase 1): Enpp1<asj>/Enpp1<asj>
- Il1r1 (interleukin 1 receptor, type I): Il1r1<tm1Imx>/Il1r1<tm1Imx> PMID:10595943
- Nlrp3 (NLR family, pyrin domain containing 3): Nlrp3<tm3.1Hhf>/Nlrp3<+> PMID:22558291
- Pstpip2 (proline-serine-threonine phosphatase-interacting protein 2): Pstpip2<cmo>/Pstpip2<cmo> PMID:10678414
- Sh3bp2 (SH3-domain binding protein 2): Sh3bp2<tm1Bjro>/Sh3bp2<tm1Bjro> PMID:17218256
- Snx10 (sorting nexin 10): Snx10<em1Ael>/Snx10<em1Ael> PMID:32278070; Snx10<em2Ael>/Snx10<em2Ael> PMID:32278070
